Gene set: Connecting Tubule Intercalated Cell (id:129)
Species: Homo sapiens
Database: Enrichr library HuBMAP ASCT plus B augmented w RNAseq Coexpression
Set type: marker genes of a cell type
Resource: https://hubmapconsortium.github.io/ccf-asct-reporter/

Genes (101):
- CD14 (CD14 molecule)
- FCGR2A (Fc gamma receptor IIa)
- TMEM176A (transmembrane protein 176A)
- PLA2G7 (phospholipase A2 group VII)
- ADORA3 (adenosine A3 receptor)
- FGR (FGR proto-oncogene, Src family tyrosine kinase)
- SIGLEC1 (sialic acid binding Ig like lectin 1)
- CD86 (CD86 molecule)
- FGL2 (fibrinogen like 2)
- C1QB (complement C1q B chain)
- MS4A4A (membrane spanning 4-domains A4A)
- MSR1 (macrophage scavenger receptor 1)
- LILRA1 (leukocyte immunoglobulin like receptor A1)
- CPM (carboxypeptidase M)
- AQP9 (aquaporin 9)
- LYZ (lysozyme)
- FCN1 (ficolin 1)
- CYB5R4 (cytochrome b5 reductase 4)
- SLC11A1 (solute carrier family 11 member 1)
- SLC8A1 (solute carrier family 8 member A1)
- ADAM28 (ADAM metallopeptidase domain 28)
- CLEC5A (C-type lectin domain containing 5A)
- CD300E (CD300e molecule)
- ADAMDEC1 (ADAM like decysin 1)
- LILRA5 (leukocyte immunoglobulin like receptor A5)
- AOAH (acyloxyacyl hydrolase)
- ZEB2 (zinc finger E-box binding homeobox 2)
- AIF1 (allograft inflammatory factor 1)
- CD163 (CD163 molecule)
- CD180 (CD180 molecule)
- IGSF6 (immunoglobulin superfamily member 6)
- ASAH1 (N-acylsphingosine amidohydrolase 1)
- KCNMB1 (potassium calcium-activated channel subfamily M regulatory beta subunit 1)
- FCGR3A (Fc gamma receptor IIIa)
- CD84 (CD84 molecule)
- LILRB4 (leukocyte immunoglobulin like receptor B4)
- C1QC (complement C1q C chain)
- PTPRO (protein tyrosine phosphatase receptor type O)
- LY86 (lymphocyte antigen 86)
- CLEC12A (C-type lectin domain family 12 member A)
- TYROBP (transmembrane immune signaling adaptor TYROBP)
- FCER1G (Fc epsilon receptor Ig)
- P2RY13 (purinergic receptor P2Y13)
- ITGAX (integrin subunit alpha X)
- ITGAM (integrin subunit alpha M)
- STX7 (syntaxin 7)
- RGS18 (regulator of G protein signaling 18)
- FPR3 (formyl peptide receptor 3)
- HLA-DQA1 (major histocompatibility complex, class II, DQ alpha 1)
- LRRC25 (leucine rich repeat containing 25)
- PTPRE (protein tyrosine phosphatase receptor type E)
- SIGLEC9 (sialic acid binding Ig like lectin 9)
- NPL (N-acetylneuraminate pyruvate lyase)
- SIGLEC7 (sialic acid binding Ig like lectin 7)
- PLEK (pleckstrin)
- MRC1 (mannose receptor C-type 1)
- FCGR1A (Fc gamma receptor Ia)
- ZNF366 (zinc finger protein 366)
- WDFY4 (WDFY family member 4)
- F13A1 (coagulation factor XIII A chain)
- CLEC4E (C-type lectin domain family 4 member E)
- PLXDC2 (plexin domain containing 2)
- KMO (kynurenine 3-monooxygenase)
- GPR34 (G protein-coupled receptor 34)
- TLR8 (toll like receptor 8)
- CSF2RA (colony stimulating factor 2 receptor subunit alpha)
- CA2 (carbonic anhydrase 2)
- RASGEF1B (RasGEF domain family member 1B)
- LILRB5 (leukocyte immunoglobulin like receptor B5)
- CYBB (cytochrome b-245 beta chain)
- SOD2 (superoxide dismutase 2)
- HAVCR2 (hepatitis A virus cellular receptor 2)
- TFEC (transcription factor EC)
- MS4A14 (membrane spanning 4-domains A14)
- MS4A7 (membrane spanning 4-domains A7)
- ATP6V0D2 (ATPase H+ transporting V0 subunit d2)
- FGD2 (FYVE, RhoGEF and PH domain containing 2)
- MS4A6A (membrane spanning 4-domains A6A)
- TMEM176B (transmembrane protein 176B)
- RNASE6 (ribonuclease A family member 6)
- C5AR1 (complement C5a receptor 1)
- LILRA2 (leukocyte immunoglobulin like receptor A2)
- LAIR1 (leukocyte associated immunoglobulin like receptor 1)
- CSF3R (colony stimulating factor 3 receptor)
- HK3 (hexokinase 3)
- MNDA (myeloid cell nuclear differentiation antigen)
- C1QA (complement C1q A chain)
- CSF1R (colony stimulating factor 1 receptor)
- LST1 (leukocyte specific transcript 1)
- RASSF4 (Ras association domain family member 4)
- VSIG4 (V-set and immunoglobulin domain containing 4)
- LILRB2 (leukocyte immunoglobulin like receptor B2)
- SLC24A4 (solute carrier family 24 member 4)
- CCR1 (C-C motif chemokine receptor 1)
- CD300LF (CD300 molecule like family member f)
- LRRK2 (leucine rich repeat kinase 2)
- ADAP2 (ArfGAP with dual PH domains 2)
- MPEG1 (macrophage expressed 1)
- HCK (HCK proto-oncogene, Src family tyrosine kinase)
- TLR2 (toll like receptor 2)
- CLEC7A (C-type lectin domain containing 7A)
